GO term: MPP7-DLG1-LIN7 complex
Species: Gallus gallus
Database: Gene Ontology annotations
Description: A heterotrimeric protein complex formed by the association of MMP7, DLG1 and either LIN7A or LIN7C; regulates the stability and localization of DLG1 to cell junctions.
Identifier: GO:0097025
Parent terms: is a plasma membrane protein complex; part of adherens junction
Aspect: cellular component
Evidence codes: IBA biological aspect of ancestor; IEA electronic annotation

Genes annotated directly (3):
- DLG1 (discs large MAGUK scaffold protein 1): part of, IEA
- LIN7C (lin-7 homolog C, crumbs cell polarity complex component): part of, IBA; IEA
- MPP7 (membrane palmitoylated protein 7): part of, IEA
